cellular response to potassium ion
Schizosaccharomyces pombe, Gene Ontology annotations

Any process that results in a change in state or activity of a cell (in terms of movement, secretion, enzyme production, gene expression, etc.) as a result of a potassium ion stimulus.

Identifier: GO:0035865
Synonyms: cellular response to K+ ion; cellular response to potassium
Parent terms: is a response to potassium ion; is a cellular response to metal ion
Aspect: biological process
Evidence codes: IMP mutant phenotype

Genes annotated directly (1):
- pps1 (CDP-diacylglycerol-serine O-phosphatidyltransferase Pps1): involved in, IMP PMID:38598031
